VPS33A
Homo sapiens, miEAA, miRTarBase mature

microRNAs (28):
hsa-miR-1827, hsa-miR-199a-3p, hsa-miR-199b-3p, hsa-miR-219b-3p, hsa-miR-26b-5p, hsa-miR-302f, hsa-miR-30a-5p, hsa-miR-30b-5p, hsa-miR-30c-5p, hsa-miR-30d-5p, hsa-miR-30e-5p, hsa-miR-3129-5p, hsa-miR-32-3p, hsa-miR-3689d, hsa-miR-4266, hsa-miR-4695-5p, hsa-miR-4722-5p, hsa-miR-4768-3p, hsa-miR-4779, hsa-miR-545-5p, hsa-miR-6134, hsa-miR-6808-5p, hsa-miR-6851-5p, hsa-miR-6880-5p, hsa-miR-6893-5p,
hsa-miR-7847-3p, hsa-miR-940, hsa-miR-98-5p
